Organism: Homo sapiens
Source: miEAA, miRTarBase mature

microRNAs (110):
- hsa-miR-106a-5p
- hsa-miR-106b-5p
- hsa-miR-10a-5p
- hsa-miR-10b-5p
- hsa-miR-1203
- hsa-miR-1226-5p
- hsa-miR-1238-3p
- hsa-miR-130b-3p
- hsa-miR-1321
- hsa-miR-138-2-3p
- hsa-miR-149-3p
- hsa-miR-150-5p
- hsa-miR-17-5p
- hsa-miR-185-3p
- hsa-miR-186-3p
- hsa-miR-20a-5p
- hsa-miR-20b-5p
- hsa-miR-219a-1-3p
- hsa-miR-2276-3p
- hsa-miR-2392
- hsa-miR-2467-3p
- hsa-miR-302a-3p
- hsa-miR-302b-3p
- hsa-miR-302c-3p
- hsa-miR-302d-3p
- hsa-miR-302e
- hsa-miR-3125
- hsa-miR-3126-5p
- hsa-miR-3153
- hsa-miR-3158-5p
- hsa-miR-3184-5p
- hsa-miR-3186-5p
- hsa-miR-3190-5p
- hsa-miR-3609
- hsa-miR-3613-3p
- hsa-miR-3665
- hsa-miR-3678-3p
- hsa-miR-372-3p
- hsa-miR-373-3p
- hsa-miR-3916
- hsa-miR-3926
- hsa-miR-423-5p
- hsa-miR-4311
- hsa-miR-4421
- hsa-miR-4476
- hsa-miR-4493
- hsa-miR-449b-3p
- hsa-miR-4510
- hsa-miR-4684-5p
- hsa-miR-4707-5p
- hsa-miR-4728-5p
- hsa-miR-4731-5p
- hsa-miR-4739
- hsa-miR-4753-5p
- hsa-miR-4756-5p
- hsa-miR-4796-3p
- hsa-miR-5010-5p
- hsa-miR-512-3p
- hsa-miR-5197-3p
- hsa-miR-519a-3p
- hsa-miR-519b-3p
- hsa-miR-519c-3p
- hsa-miR-519d-3p
- hsa-miR-520a-3p
- hsa-miR-520b-3p
- hsa-miR-520c-3p
- hsa-miR-520d-3p
- hsa-miR-520e-3p
- hsa-miR-520g-3p
- hsa-miR-520h
- hsa-miR-526b-3p
- hsa-miR-544a
- hsa-miR-548ah-5p
- hsa-miR-548c-3p
- hsa-miR-548s
- hsa-miR-558
- hsa-miR-5584-5p
- hsa-miR-5587-3p
- hsa-miR-5589-5p
- hsa-miR-5699-3p
- hsa-miR-6077
- hsa-miR-6081
- hsa-miR-6085
- hsa-miR-6127
- hsa-miR-6129
- hsa-miR-6130
- hsa-miR-6133
- hsa-miR-619-5p
- hsa-miR-6506-5p
- hsa-miR-670-3p
- hsa-miR-6732-3p
- hsa-miR-6733-3p
- hsa-miR-6733-5p
- hsa-miR-6734-5p
- hsa-miR-6739-5p
- hsa-miR-6763-3p
- hsa-miR-6785-5p
- hsa-miR-6813-5p
- hsa-miR-6829-5p
- hsa-miR-6834-5p
- hsa-miR-6849-3p
- hsa-miR-6856-3p
- hsa-miR-6859-5p
- hsa-miR-6873-5p
- hsa-miR-6875-5p
- hsa-miR-6876-5p
- hsa-miR-6883-5p
- hsa-miR-769-3p
- hsa-miR-93-5p
- hsa-miR-99b-5p

microRNA set: TMEM127
